GO term: perinuclear endoplasmic reticulum membrane
Species: Xenopus tropicalis
Database: Gene Ontology annotations
Description: The membrane of the perinuclear endoplasmic reticulum, which is the portion of endoplasmic reticulum, the intracellular network of tubules and cisternae, that occurs near the nucleus.
Identifier: GO:1990578
Synonyms: perinuclear ER membrane
Parent terms: is a organelle membrane; part of endoplasmic reticulum membrane; part of perinuclear endoplasmic reticulum
Aspect: cellular component
Evidence codes: ISS sequence or structural similarity

Genes annotated directly (2):
- dgat2 (diacylglycerol O-acyltransferase 2): located in, ISS
- mogat2 (monoacylglycerol O-acyltransferase 2, gene 1): located in, ISS
